Ganglioside GQ1c (d18:0/20:0)
Homo sapiens, Harmonizome dataset HMDB Metabolites of Enzymes

Link: http://www.hmdb.ca/metabolites/HMDB11938
Set type: metabolite
Association: protein-metabolite associations by manual literature curation
Measurement: association by literature curation

Genes (39):
- B3GALT5 (beta-1,3-galactosyltransferase 5)
- B3GNT5 (UDP-GlcNAc:betaGal beta-1,3-N-acetylglucosaminyltransferase 5)
- CD1A (CD1a molecule)
- CD1B (CD1b molecule)
- CD1C (CD1c molecule)
- CD1D (CD1d molecule)
- CD1E (CD1e molecule)
- CPTP (ceramide-1-phosphate transfer protein)
- GBA2 (glucosylceramidase beta 2)
- GBGT1 (globoside alpha-1,3-N-acetylgalactosaminyltransferase 1 (FORS blood group))
- GLTP (glycolipid transfer protein)
- GLTPD2 (glycolipid transfer protein domain containing 2)
- GM2A (ganglioside GM2 activator)
- GPAA1 (glycosylphosphatidylinositol anchor attachment 1)
- LBP (lipopolysaccharide binding protein)
- NPC2 (NPC intracellular cholesterol transporter 2)
- PIGA (phosphatidylinositol glycan anchor biosynthesis class A)
- PIGB (phosphatidylinositol glycan anchor biosynthesis class B)
- PIGC (phosphatidylinositol glycan anchor biosynthesis class C)
- PIGF (phosphatidylinositol glycan anchor biosynthesis class F)
- PIGG (phosphatidylinositol glycan anchor biosynthesis class G (EMM blood group))
- PIGH (phosphatidylinositol glycan anchor biosynthesis class H)
- PIGK (phosphatidylinositol glycan anchor biosynthesis class K)
- PIGL (phosphatidylinositol glycan anchor biosynthesis class L)
- PIGM (phosphatidylinositol glycan anchor biosynthesis class M)
- PIGN (phosphatidylinositol glycan anchor biosynthesis class N)
- PIGO (phosphatidylinositol glycan anchor biosynthesis class O)
- PIGP (phosphatidylinositol glycan anchor biosynthesis class P)
- PIGQ (phosphatidylinositol glycan anchor biosynthesis class Q)
- PIGS (phosphatidylinositol glycan anchor biosynthesis class S)
- PIGT (phosphatidylinositol glycan anchor biosynthesis class T)
- PIGU (phosphatidylinositol glycan anchor biosynthesis class U)
- PIGV (phosphatidylinositol glycan anchor biosynthesis class V)
- PIGW (phosphatidylinositol glycan anchor biosynthesis class W)
- PIGX (phosphatidylinositol glycan anchor biosynthesis class X)
- PIGY (phosphatidylinositol glycan anchor biosynthesis class Y)
- PIGZ (phosphatidylinositol glycan anchor biosynthesis class Z (Gwada blood group))
- PLEKHA8 (pleckstrin homology domain containing A8)
- PLEKHA8P1 (pleckstrin homology domain containing A8 pseudogene 1)
